Organism: Mus musculus
Source: miEAA, NPInter mature

microRNAs (8):
mmu-miR-141-3p, mmu-miR-200a-3p, mmu-miR-208a-3p, mmu-miR-208b-3p, mmu-miR-290a-3p, mmu-miR-292a-3p, mmu-miR-293-3p, mmu-miR-499-5p

microRNA set: Arid5b
